Gene group: G protein-coupled receptors, Class A orphans
Species: Homo sapiens
Database: HGNC gene groups
Description: This set contains class A 'orphan' G protein coupled receptors where the endogenous ligand(s) is not known.
Identifier: HGNC group 262
Parent terms: subgroup of G protein-coupled receptors, Class A rhodopsin-like

Members (79):
- ACKR5 (atypical chemokine receptor 5)
- GPR101 (G protein-coupled receptor 101)
- GPR119 (G protein-coupled receptor 119)
- GPR12 (G protein-coupled receptor 12)
- GPR132 (G protein-coupled receptor 132)
- GPR135 (G protein-coupled receptor 135)
- GPR139 (G protein-coupled receptor 139)
- GPR141 (G protein-coupled receptor 141)
- GPR142 (G protein-coupled receptor 142)
- GPR146 (G protein-coupled receptor 146)
- GPR148 (G protein-coupled receptor 148)
- GPR149 (G protein-coupled receptor 149)
- GPR15 (G protein-coupled receptor 15)
- GPR150 (G protein-coupled receptor 150)
- GPR151 (G protein-coupled receptor 151)
- GPR152 (G protein-coupled receptor 152)
- GPR153 (G protein-coupled receptor 153)
- GPR160 (G protein-coupled receptor 160)
- GPR161 (G protein-coupled receptor 161)
- GPR162 (G protein-coupled receptor 162)
- GPR17 (G protein-coupled receptor 17)
- GPR171 (G protein-coupled receptor 171)
- GPR173 (G protein-coupled receptor 173)
- GPR174 (G protein-coupled receptor 174)
- GPR176 (G protein-coupled receptor 176)
- GPR18 (G protein-coupled receptor 18)
- GPR183 (G protein-coupled receptor 183)
- GPR19 (G protein-coupled receptor 19)
- GPR20 (G protein-coupled receptor 20)
- GPR21 (G protein-coupled receptor 21)
- GPR22 (G protein-coupled receptor 22)
- GPR25 (G protein-coupled receptor 25)
- GPR26 (G protein-coupled receptor 26)
- GPR27 (G protein-coupled receptor 27)
- GPR3 (G protein-coupled receptor 3)
- GPR31 (G protein-coupled receptor 31)
- GPR32 (G protein-coupled receptor 32)
- GPR33 (G protein-coupled receptor 33)
- GPR34 (G protein-coupled receptor 34)
- GPR35 (G protein-coupled receptor 35)
- GPR37 (G protein-coupled receptor 37)
- GPR37L1 (G protein-coupled receptor 37 like 1)
- GPR39 (G protein-coupled receptor 39)
- GPR4 (G protein-coupled receptor 4)
- GPR42 (G protein-coupled receptor 42)
- GPR45 (G protein-coupled receptor 45)
- GPR50 (G protein-coupled receptor 50)
- GPR52 (G protein-coupled receptor 52)
- GPR55 (G protein-coupled receptor 55)
- GPR6 (G protein-coupled receptor 6)
- GPR61 (G protein-coupled receptor 61)
- GPR62 (G protein-coupled receptor 62)
- GPR63 (G protein-coupled receptor 63)
- GPR65 (G protein-coupled receptor 65)
- GPR68 (G protein-coupled receptor 68)
- GPR75 (G protein-coupled receptor 75)
- GPR78 (G protein-coupled receptor 78)
- GPR79P (G protein-coupled receptor 79, pseudogene)
- GPR82 (G protein-coupled receptor 82)
- GPR83 (G protein-coupled receptor 83)
- GPR84 (G protein-coupled receptor 84)
- GPR85 (G protein-coupled receptor 85)
- GPR87 (G protein-coupled receptor 87)
- GPR88 (G protein-coupled receptor 88)
- LGR4 (leucine rich repeat containing G protein-coupled receptor 4)
- LGR5 (leucine rich repeat containing G protein-coupled receptor 5)
- LGR6 (leucine rich repeat containing G protein-coupled receptor 6)
- MAS1 (MAS1 proto-oncogene, G protein-coupled receptor)
- MAS1L (MAS1 proto-oncogene like, G protein-coupled receptor)
- MRGPRD (MAS related GPR family member D)
- MRGPRE (MAS related GPR family member E)
- MRGPRF (MAS related GPR family member F)
- MRGPRG (MAS related GPR family member G)
- MRGPRX1 (MAS related GPR family member X1)
- MRGPRX2 (MAS related GPR family member X2)
- MRGPRX3 (MAS related GPR family member X3)
- MRGPRX4 (MAS related GPR family member X4)
- P2RY10 (P2Y receptor family member 10)
- P2RY8 (P2Y receptor family member 8)
